regulation of acrosomal vesicle exocytosis
Macaca mulatta, Gene Ontology annotations

Any process that modulates the frequency, rate or extent of acrosomal vesicle exocytosis.

Identifier: GO:2000367
Synonyms: regulation of acrosome exocytosis
Parent terms: is a regulation of calcium ion-dependent exocytosis
Regulates: regulates acrosomal vesicle exocytosis
Child terms with annotated genes: positive regulation of acrosomal vesicle exocytosis (1)
Aspect: biological process
Evidence codes: IEA electronic annotation

Genes annotated directly (1):
- STXBP1 (syntaxin binding protein 1): involved in, IEA

Further genes annotated to more specific terms (1):
HYAL3
